VRK2 (VRK serine/threonine kinase 2)
Homo sapiens, KEA3, GTEx.coexp library

Content: genes co-expressed with the kinase across GTEx samples

Co-expressed genes (300):
TCEANC2, MRM2, ALKBH1, VTI1A, TFB1M, ANAPC1, LSM12, NOL11, PGGT1B, MED1, POLQ, FASTKD2, GPN3, DDX59, ZNF383, FAM111B, GET4, FBXO22, ZNF480, MAGOH, TXNDC9, ANAPC10, XRCC4, MRPL39, WDR43,
ALG10, LACTB, PGK1, ZNF367, DDX6, CCDC18, BOLA2, TLR7, CCDC59, KPNB1, GNL3L, CD70, WDR89, RRM2, PAK2, BORA, ZCCHC7, TMEM186, SNAP23, ZNF852, RBM15, GPHRB, RAB3GAP2, NKAP, PITPNA-AS1,
CD58, YME1L1, CENPL, ZNF264, PSMB2, METTL2A, CCT5, STAT1, WDR77, EIF3C, MTDH, SLX4IP, PRIM1, RB1, MCM10, CBFB, MARS2, SEC24A, TTF2, SMC2, FBXO5, LLPH, HAT1, STX17, TIMM23B,
ZNF485, MED6, ZNF322, GALK2, MCM2, SRFBP1, SRSF10, EIF2S1, BLOC1S5, RNGTT, EXOSC8, SERPINE3, NCAPD2, NOP14, ZNF84, CDC73, ENTPD1-AS1, ANKRD33B, TRIM56, RFC3, SLAMF1, ZNF619, TIMM8A, ZNF805, KARS1,
MTFR2, KLHL27, TMX1, GINS4, KRR1, NUBP1, C4orf46, NUP153, RUMY4, SMG1P6, SHQ1, NSMCE2, SSBP1, ZNF26, ZNF93, NT5C3A, INTS13, SLC7A6OS, PCBP1, ALG10B, ZCCHC10, PRMT5, PLAA, NUSAP1, TGS1,
RBM27, ZNF597, EFTUD2, ZNF277, POMK, BCDIN3D, RECQL, TBK1, BCL2L12, MGAT2, PSMA5, SERBP1, POLE2, HAUS1, HAUS8, RIC1, CHRNA5, LSM2, INTS12, SCAF11, WAPL, MFAP1, OIP5, MMADHC, TTF1,
GTPBP8, POLA1, POLR1F, HAUS2, UTP23, SMNDC1, NOC3L, NOL10, CCT8, MRE11, FCF1, ZNF724, ABRAXAS2, GTF3C3, M6PR, XRCC5, AIMP1, POP1, ACTR3, USP10, PRPF18, PSMA2, GABPB1, TMEM131L, MCM8,
PCNA, WDHD1, LSM6, TOPBP1, RPAP3, IRF4, SMG1P1, SNRPG, MSH3, DPM1, MIR155HG, NDC1, NAA15, MTREX, ALG11, TMA16, GTF2H2C, NIFK, DDX18, MRPL42, MOB1A, FANCB, TMLHE, SMCR8, RNASEH1,
TIPRL, MIS18BP1, ZNF79, PDCD10, NEDD1, ZNF669, DARS2, LNPEP, DCUN1D5, STYX, DPH5, AP3M1, RFX3-DT, SPTY2D1, TYW2, TMEM69, YARS2, MRPS18C, SMAP1, CYREN, APOOL, TTC27, PYROXD1, PUDP, TNPO3,
PSMA3, DSCC1, CHEK1, EXOSC3, DHX37, PHF5A, ERCC8, SNRPB2, NIPA2, EIF3M, ADPRH, OXSR1, RBL1, OAS2, DDIAS, HGH1, CPSF2, NFKB1, TTI2, NUFIP1, SAAL1, WDR3, MRPL44, MKI67, MRPS31,
PSMA1, SLC30A6, PGBD4, EMG1, ABCE1, ZBTB11-AS1, CDV3, EFL1, TIGAR, RAMAC, NCOA3, MASTL, ESCO2, GTPBP4, GTF2H2, CENPQ, EIF2S2, PA2G4, BRCA2, ZNF878, MEMO1, MRPL3, LDHA, VPS26C, UBL7-DT,
SLC16A1-AS1, MCPH1, TSR1, ZCCHC4, DPH6, CDC26, ZNF557, NME6, SCO1, SGO1, PATL1, GART, TIFA, CHAC2, UTP14A, GEMIN2, GTF2E1, ERCC6L, NUP37, RAD51AP1, CDKAL1, CEBPZ, KCTD18, E2F7, ABCB7
